Organism: Homo sapiens
Source: miEAA, miRWalk GO mature

microRNAs (6):
hsa-miR-124-3p hsa-miR-128-3p hsa-miR-148b-3p hsa-miR-26b-5p hsa-miR-335-5p hsa-miR-9-5p

microRNA set: GO0015101 organic cation transmembrane transporter activity
